Earaa
Caenorhabditis elegans, Alliance of Genome Resources curated wild-type expression

embryonic cell

Identifier: WBbt:0005959
Parent terms: is a E lineage cell; is a embryonic cell

Genes expressed here (4):
- F53H8.3 (Major facilitator superfamily (MFS) profile domain-containing protein): (Nematoda Life Stage, in situ reporter) PMID:11997343
- elt-2 (Transcription factor elt-2): (Nematoda Life Stage, immunohistochemistry) PMID:9659934; (Nematoda Life Stage, in situ reporter) PMID:9659934
- rsks-1 (Ribosomal protein S6 kinase beta): (Nematoda Life Stage, in situ reporter) PMID:11997343
- nhr-79 (Nuclear hormone receptor family member nhr-79;Nuclear receptor domain-containing protein): (Nematoda Life Stage, in situ reporter) PMID:11997343
